# positive regulation of translational elongation (GO:0045901)

Organism: Homo sapiens
Source: miEAA, GO Annotations indirect mature

microRNAs (57):
hsa-miR-3671 hsa-miR-769-5p hsa-miR-296-3p hsa-miR-8065 hsa-miR-149-3p hsa-miR-4728-5p hsa-miR-491-5p hsa-miR-182-5p hsa-miR-4481 hsa-miR-17-5p hsa-miR-1255a hsa-miR-548aa hsa-miR-877-5p hsa-miR-99a-5p hsa-miR-1255b-5p hsa-miR-548ad-3p hsa-miR-4266 hsa-miR-4457 hsa-miR-5187-5p hsa-miR-181b-5p hsa-miR-3150a-3p hsa-miR-548t-3p hsa-miR-4779 hsa-miR-4758-5p hsa-miR-20b-5p
hsa-miR-1343-5p hsa-miR-106b-5p hsa-miR-4695-5p hsa-miR-548ap-3p hsa-miR-7113-5p hsa-miR-196a-3p hsa-miR-100-5p hsa-miR-6753-5p hsa-miR-3616-3p hsa-miR-30a-5p hsa-miR-1238-5p hsa-miR-6883-5p hsa-miR-423-3p hsa-miR-519d-3p hsa-miR-1289 hsa-miR-4745-5p hsa-miR-3175 hsa-miR-6757-5p hsa-miR-6763-5p hsa-miR-93-5p hsa-miR-939-5p hsa-miR-25-3p hsa-miR-1296-3p hsa-miR-320a-3p hsa-miR-424-3p
hsa-miR-324-5p hsa-miR-4267 hsa-miR-3144-5p hsa-miR-20a-5p hsa-miR-6785-5p hsa-miR-6825-5p hsa-miR-765
